canonical Wnt signaling pathway involved in negative regulation of apoptotic process (GO:0044336)
Mus musculus, miEAA, GO Annotations indirect mature

microRNAs (8):
- mmu-miR-491-5p
- mmu-miR-495-3p
- mmu-miR-143-5p
- mmu-miR-26a-5p
- mmu-miR-30e-5p
- mmu-miR-1192
- mmu-miR-24-3p
- mmu-miR-425-5p
